Disease: Coffin-Siris syndrome
Species: Rattus norvegicus
Database: Rat Genome Database disease ontology annotations
Description: An autosomal dominant intellectual developmental disorder that is characterized by mental retardation associated with coarse facial features, hypertrichosis, sparse scalp hair, and hypoplastic or absent fifth fingernails or toenails.
Identifier: DOID:1925
Synonyms: Coffin Siris/intellectual disability; CSS; dwarfism-onychodysplasia; fifth digit syndrome; short stature-onychodysplasia
Parent terms: is a autosomal dominant intellectual developmental disorder; is a syndrome; is a hypertrichosis; is a Facies; is a Congenital Hand Deformities; is a Micrognathism; is a Multiple Abnormalities
Child terms with annotated genes: Coffin-Siris syndrome 1 (11); Coffin-Siris syndrome 2 (1); Coffin-Siris syndrome 3 (1); Coffin-Siris syndrome 4 (1); Coffin-Siris syndrome 9 (1); Coffin-Siris syndrome 6 (2); Coffin-Siris syndrome 8 (1); Coffin-Siris syndrome 5 (1); Coffin-Siris syndrome 7 (1); Coffin-Siris syndrome 12 (1); Coffin-Siris syndrome 10 (1); Coffin-Siris syndrome 11 (1)
Evidence codes: ISO sequence orthology; ISS sequence or structural similarity

Genes annotated directly (11):
- Arid1a (AT-rich interaction domain 1A): ISO from CTD PMID:22426308; ISO from ClinVar PMID:25741868; ISS from MouseDO
- Arid1b (AT-rich interaction domain 1B): ISO from ClinVar PMID:18414213; ISO from CTD PMID:22426308; ISO PMID:24674232
- Arid2 (AT-rich interaction domain 2): ISO from ClinVar PMID:25741868
- Dpf2 (double PHD fingers 2): ISO from ClinVar PMID:25741868
- Ints1 (integrator complex subunit 1): ISO from ClinVar
- Kdm8 (lysine demethylase 8): ISO from ClinVar PMID:25741868
- Smarca2 (SWI/SNF related BAF chromatin remodeling complex subunit ATPase 2): ISO from ClinVar PMID:18414213; ISO from CTD PMID:22426308
- Smarca4 (SWI/SNF related BAF chromatin remodeling complex subunit ATPase 4): ISO from ClinVar PMID:18414213; ISO from CTD PMID:22426308
- Smarcb1 (SWI/SNF related BAF chromatin remodeling complex subunit B1): ISO from ClinVar PMID:10521299; ISO from CTD PMID:22426308
- Smarce1 (SWI/SNF related BAF chromatin remodeling complex subunit E1): ISO from CTD PMID:22426308
- Sox11 (SRY-box transcription factor 11): ISO from CTD; ISO from ClinVar PMID:25741868

Further genes annotated to more specific terms (7):
- Arsl (arylsulfatase L)
- Gigyf1 (GRB10 interacting GYF protein 1)
- Smarcd1 (SWI/SNF related BAF chromatin remodeling complex subunit D1)
- Smarcc2 (SWI/SNF related BAF chromatin remodeling complex subunit C2)
- Plin4 (perilipin 4)
- Sox4 (SRY-box transcription factor 4)
- Bicra (BRD4 interacting chromatin remodeling complex associated protein)
